determination of adult lifespan
Gallus gallus, Gene Ontology annotations

The pathways that regulate the duration of the adult phase of the life-cycle of an animal.

Identifier: GO:0008340
Parent terms: is a multicellular organismal process
Aspect: biological process
Evidence codes: IBA biological aspect of ancestor; IEA electronic annotation

Genes annotated directly (2):
- COQ7 (coenzyme Q7, hydroxylase): involved in, IBA
- LRRK2 (leucine rich repeat kinase 2): involved in, IEA
